Organism: Schizosaccharomyces pombe
Source: PomBase single-locus phenotype annotations

Genes whose perturbation gives this phenotype (1):
- thp1 (uracil DNA N-glycosylase Thp1): thp1-I289P (amino_acid_mutation, Not assayed or wild type, Enzyme assay data) PMID:18789404; thp1-S163A (amino_acid_mutation, Not assayed or wild type, Enzyme assay data) PMID:18789404; thp1-S291G (amino_acid_mutation, Not assayed or wild type, Enzyme assay data) PMID:18789404

Phenotype: decreased xanthine DNA N-glycosylase activity
A molecular function phenotype in which the observed rate of xanthine DNA N-glycosylase activity is decreased.
Identifier: FYPO:0004282
Synonyms: reduced xanthine DNA N-glycosylase activity
Parent terms: is a decreased catalytic activity; is a abnormal xanthine DNA N-glycosylase activity
